TAF4
Homo sapiens, miEAA, NPInter mature

microRNAs (64):
hsa-miR-411-3p hsa-miR-193b-3p hsa-miR-200b-3p hsa-miR-342-3p hsa-miR-1290 hsa-miR-301b-3p hsa-miR-548c-3p hsa-miR-4277 hsa-miR-224-3p hsa-miR-586 hsa-miR-148b-3p hsa-miR-876-3p hsa-miR-548p hsa-miR-19a-3p hsa-miR-18a-3p hsa-miR-4270 hsa-miR-212-3p hsa-miR-1207-3p hsa-miR-4273 hsa-miR-132-3p hsa-miR-216a-3p hsa-miR-19b-1-5p hsa-miR-4306 hsa-miR-3161 hsa-miR-18b-3p
hsa-miR-612 hsa-miR-3148 hsa-miR-92a-2-5p hsa-miR-3153 hsa-miR-3168 hsa-miR-384 hsa-miR-1266-5p hsa-miR-4282 hsa-miR-3167 hsa-miR-130b-3p hsa-miR-379-3p hsa-miR-429 hsa-miR-1285-3p hsa-miR-93-3p hsa-miR-552-3p hsa-miR-891a-5p hsa-miR-125a-3p hsa-miR-32-3p hsa-miR-548u hsa-miR-641 hsa-miR-548m hsa-miR-219a-2-3p hsa-miR-570-3p hsa-miR-764 hsa-miR-653-5p
hsa-miR-324-3p hsa-miR-522-3p hsa-miR-129-2-3p hsa-miR-135a-3p hsa-miR-194-5p hsa-miR-185-3p hsa-miR-200c-3p hsa-miR-7-2-3p hsa-miR-1267 hsa-miR-223-3p hsa-miR-875-3p hsa-miR-510-5p hsa-miR-129-5p hsa-miR-301a-3p
